Organism: Homo sapiens
Source: miEAA, GO Annotations indirect mature

microRNAs (20):
hsa-miR-92b-3p, hsa-miR-766-5p, hsa-miR-6892-3p, hsa-miR-10a-5p, hsa-miR-636, hsa-miR-106b-5p, hsa-miR-4469, hsa-miR-526b-5p, hsa-miR-642a-5p, hsa-miR-26a-5p, hsa-miR-10b-5p, hsa-miR-4768-3p, hsa-miR-4496, hsa-miR-3198, hsa-miR-2276-5p, hsa-miR-361-5p, hsa-miR-4433a-3p, hsa-miR-877-5p, hsa-miR-196a-5p, hsa-miR-27b-3p

microRNA set: adenine nucleotide transmembrane transporter activity (GO:0000295)
